Organism: Homo sapiens
Source: ChEA3 tissue library, heart
Content: genes co-expressed with the factor in samples of this tissue

Co-expressed genes (300):
NODAL, ATP12A, CENPW, SNRPF, NKAIN4, RPS2P7, SDR16C5, RPS19, RPS27A, DMRTA2, CLDN10, TMEM92, MNX1, GPR87, RPS2P55, RPS23, RPS28, S100Z, TBCA, HMGB1P5, SLC6A15, RPL36A, CMTM7, KCNK12, PABPC3,
HOXD11, CAPN12, RAD9A, SLC19A1, RPL31P11, DPP10, B3GNT4, RPL10AP6, OCIAD2, EME1, FOXQ1, MED15P9, SNRPD1, AJAP1, DOC2A, HOXA13, PFDN4, SNRPB2, RPS14, DMRT1, TXNDC17, RPL41, RPL34, CABP7, RPL38,
CTD-2192J16.22, SLC30A8, GPR83, HPGD, CORO2A, MTATP8P1, RPA3, EGFL6, CXCL14, GSC, TRMT112, POU5F1B, RP11-758I14.3, RPLP1, RSPO2, NTS, RP11-341N2.5, DEGS2, GATC, PRAC1, TFAP2A, RNASEK-C17orf49, HOXB8, RPL37A, MMACHC,
RPL35A, ATP6V1C2, RSPH9, SYCE1L, SH2D7, AC009245.3, P2RY11, XAGE2, SP5, CLDN22, RPL12P13, GTF2IRD1P1, RPL37, BRF2, DDTL, CLUL1, S100A14, PITX1, RPL31, CCDC74BP1, APOC1P1, FOXP3, GPR37L1, CIMIP2A, KLRG2,
RP11-290O12.1, NACA4P, CATSPERH, CNTD1, RPL23AP61, FSCN3, DLX5, TVP23A, SNRPG, SNX22, UNC93A, CST4, TTC22, RPS21, KMO, LIMD2, DEFA6, SC22CB-1E7.1, RAD51, LRRC75A, RP1-292B18.1, P2RX5-TAX1BP3, CCDC152, ARID3A, RPS3,
CLEC1B, FOXJ1, AGBL5, RPL23AP57, RP11-468E2.2, PDZD7, ERN2, NEUROD1, TNFSF15, SEM1, RPL17-C18orf32, RPS6P12, NUCKS1P1, KCNH8, AP000568.2, DAQB-143M3.10, OTX2, RPL27A, NECTIN4, XKR6, EIF5AL1, EPSTI1, TMA16, LSM6, CNFN,
RP11-315D16.2, EPCAM, ZIC2, ZBED2, GSTA3, SMIM24, CRH, PHLDA2, B3GAT2, C1orf56, RP11-253E3.1, MIS18A, CENATAC, CDX2, NSUN5, GLCCI1, ARG2, BCL11B, PAGE4, RPSAP4, GRIN3B, PROSER2, NAP1L1P3, UBA52, NSUN5P2,
GRP, RP11-366M4.1, RP11-356M20.2, RP11-312J18.5, PTRHD1, RPL23AP31, SUMO2, SST, ARL4D, PRICKLE4, PSMC1P10, GS1-393G12.13, GCC1, RPL23AP38, CENPS-CORT, HPCA, SELENOH, MAGEA3, ANP32B, NSA2, GS1-309P15.4, GDF3, RPL36, EGFL8, RPL21P134,
KLLN, CNIH4, RP11-486M3.3, FGF20, PLD4, RPS29, PRSS16, SPINT2, SUPT3H, ABT1, PCDHA12, GSTA2, PKIB, CASKIN1, EIF2S2P3, LDLRAD2, PHOX2A, RPS26, CAMLG, NUFIP1, WNT16, TMEM200B, MARVELD2, DLX3, PCDHA1,
LHX1, JPT1, C19orf33, RP11-529J17.3, RASSF6, RUMY4, XXBAC-BCX105D18.9, ECEL1P2, POLR2E, PPT2-EGFL8, BOLA2, GATA3, RPRM, NUDT17, NR0B1, CHRM3, KLK6, SHH, TFAP2C, HNRNPA0, RP11-350G24.2, PIN4, BLOC1S4, GABRG2, RP11-435I10.4,
LSM8, OXGR1, PDGFA, AMZ2P1, RP11-112J1.1, STK24, SRSF12, BEX5, SYCP3, ERP29, RP1-296G17.3, C5orf63, RP11-561B11.2, APOC1, NOG, TPSG1, TOMM22, FIMP1, CALY, KCNH5, RP11-38O23.4, CTB-96E2.2, DLX6, RBIS, HMGN1P38,
CYRIB, GID8, TMA7, SERP1, ZNF428, SET, RP11-179A10.2, TMEM229A, CTSE, RIMS2, RP5-928E24.4, EIF2S2, TOMM20L, SOX21, RNF39, RUMY1, SOWAHA, SETD6, FAM181B, CETN3, TMEM215, COMMD6, MOB3B, CWC27, TRIM59

Transcription factor: EMX1 (empty spiracles homeobox 1)
